Organism: Drosophila melanogaster
Source: FlyEnrichr library GO Biological Process GeneRIF Predicted zscore
Set type: genes predicted for the term from their co-expression with genes already linked to it

Genes (16):
XNP pav Klp61F snama emb BubR1 hyx Spc105R CoRest Ge-1 pds5 Sym cos sti Cap-D2 Nup154

Set: regulation of nucleus organization (GO:1903353)
